Organism: Macaca mulatta
Source: Gene Ontology annotations
Aspect: cellular component
Evidence codes: IBA biological aspect of ancestor; IEA electronic annotation

Genes annotated directly (4):
- MCM2 (minichromosome maintenance complex component 2): part of, IEA
- ORC2: part of, IEA; IBA
- ORC3: part of, IEA; IBA
- ORC5: part of, IEA; IBA

Genes annotated directly: part of, IBA; IEA (4):
LRWD1 ORC1 ORC4 ORC6

GO term: nuclear origin of replication recognition complex
A multisubunit complex that is located at the replication origins of a chromosome in the nucleus.
Identifier: GO:0005664
Synonyms: eukaryotic ORC; nuclear ORC
Parent terms: is a origin recognition complex; is a nuclear protein-containing complex; part of nuclear chromosome
